Arhgef18
Mus musculus, miEAA, miRTarBase mature

microRNAs (3):
mmu-miR-1192 mmu-miR-3065-5p mmu-miR-495-3p
